Leukemia, Mast-Cell
Homo sapiens, Enrichr library DisGeNET

Set type: genes associated with a disease
Resource: https://www.disgenet.org

Genes (23):
CD2 PDGFRB RASGRP4 KDR PIK3CG BRD4 PIK3CB PIK3CD BTK NELL2 CXCL8 CTNNB1 BCL2 CCL1 ENPP3 PIK3CA KIT CD34 IFNA2 TNFRSF8 PRKG2 KITLG NRP2
